amphetamine abuse
Xenopus tropicalis, Alliance of Genome Resources disease annotations

A substance abuse that involves the recurring use of amphetamines despite negative consequences.

Identifier: DOID:670
Synonyms: amphetamine-related disorder; amphetamine-related disorders; amphetamine use disorder
Parent terms: is a substance abuse
Evidence codes: IEA electronic annotation

Associated genes (44):
- akt1 (AKT serine/threonine kinase 1): implicated via orthology, IEA based on AKT1 (Hsa)
- bdnf (brain-derived neurotrophic factor): marker via orthology, IEA based on Bdnf (Rno)
- cartpt (CART prepropeptide): marker via orthology, IEA based on Cartpt (Rno)
- cat (catalase, gene 1): marker via orthology, IEA based on Cat (Rno)
- cat.2 (catalase, gene 2): marker via orthology, IEA based on Cat (Rno)
- cat.3 (catalase, gene 3): marker via orthology, IEA based on Cat (Rno)
- cfh (complement factor H): marker via orthology, IEA based on CFH (Hsa), Cfh (Rno)
- cfhr5 (complement factor H related 5): marker via orthology, IEA based on Cfh (Rno)
- comt (catechol-O-methyltransferase): implicated via orthology, IEA based on COMT (Hsa)
- comt.2 (catechol-O-methyltransferase gene 2): implicated via orthology, IEA based on COMT (Hsa)
- creb1 (cAMP responsive element binding protein 1): marker via orthology, IEA based on Creb1 (Rno)
- fos (FBJ murine osteosarcoma viral oncogene homolog): marker via orthology, IEA based on Fos (Rno)
- fosb (FBJ murine osteosarcoma viral oncogene homolog B): marker via orthology, IEA based on Fosb (Rno)
- gabbr1 (gamma-aminobutyric acid (GABA) B receptor, 1): implicated via orthology, IEA based on GABBR1 (Hsa)
- gabrg2 (gamma-aminobutyric acid (GABA) A receptor, gamma 2): implicated via orthology, IEA based on GABRG2 (Hsa)
- gad1 (glutamate decarboxylase 1): implicated via orthology, IEA based on GAD1 (Hsa)
- gad2 (glutamate decarboxylase 2): implicated via orthology, IEA based on GAD2 (Hsa)
- gdnf (glial cell derived neurotrophic factor): marker via orthology, IEA based on Gdnf (Rno)
- gria1 (glutamate receptor, ionotropic, AMPA 1): marker via orthology, IEA based on Gria1 (Rno)
- gria2 (glutamate receptor, ionotropic, AMPA 2): implicated via orthology, IEA based on Gria2 (Rno)
- grm5 (glutamate receptor, metabotropic 5): implicated via orthology, IEA based on Grm5 (Rno)
- hdac8 (histone deacetylase 8): marker via orthology, IEA based on Hdac8 (Rno)
- il6 (interleukin 6): marker via orthology, IEA based on Il6 (Rno)
- LOC100135405 (uncharacterized LOC100135405): implicated via orthology, IEA based on COMT (Hsa)
- LOC100497496 (coagulation factor XIII B chain): marker via orthology, IEA based on CFH (Hsa)
- map3k15 (mitogen-activated protein kinase kinase kinase 15): implicated via orthology, IEA based on nsy-1 (Cel)
- ntrk2 (neurotrophic receptor tyrosine kinase 2): marker via orthology, IEA based on Ntrk2 (Rno)
- oxt (oxytocin/neurophysin I prepropeptide): marker via orthology, IEA based on Oxt (Rno)
- pdyn (prodynorphin): implicated via orthology, IEA based on PDYN (Hsa) | marker via orthology, IEA based on Pdyn (Rno)
- prkaca (protein kinase, cAMP-dependent, alpha catalytic subunit): marker via orthology, IEA based on Prkaca (Rno)
- slc18a1 (solute carrier family 18 member A1): implicated via orthology, IEA based on cat-1 (Cel)
- slc18a1.3 (solute carrier family 18 member A1 gene 3): implicated via orthology, IEA based on cat-1 (Cel)
- slc18a1.4 (solute carrier family 18 member A1 gene 4): implicated via orthology, IEA based on cat-1 (Cel)
- slc18a1.5 (solute carrier family 18 member A1 gene 5): implicated via orthology, IEA based on cat-1 (Cel)
- slc18a1.7 (solute carrier family 18 member A1 gene 7): implicated via orthology, IEA based on cat-1 (Cel)
- slc18a1.8 (solute carrier family 18 member A1 gene 8): implicated via orthology, IEA based on cat-1 (Cel)
- slc18a2 (solute carrier family 18 member A2): implicated via orthology, IEA based on cat-1 (Cel)
- slc6a2 (solute carrier family 6 member 2): implicated via orthology, IEA based on dat-1 (Cel)
- slc6a3 (solute carrier family 6 (neurotransmitter transporter), member 3): implicated via orthology, IEA based on dat-1 (Cel)
- snca (synuclein alpha): implicated via orthology, IEA based on Snca (Rno)
- svep1l (sushi, von Willebrand factor type A, EGF and pentraxin domain containing 1 like): marker via orthology, IEA based on CFH (Hsa)
- th (tyrosine hydroxylase): implicated via orthology, IEA based on cat-2 (Cel)
- th2 (tyrosine hydroxylase 2): implicated via orthology, IEA based on cat-2 (Cel)
- trpa1 (transient receptor potential cation channel, subfamily A, member 1): implicated via orthology, IEA based on Trpa1 (Rno)
